Organism: Drosophila melanogaster
Source: Gene Ontology annotations
Aspect: biological process
Evidence codes: IMP mutant phenotype

Genes annotated directly (4):
- bam (bag of marbles): involved in, IMP PMID:18371420
- bgcn (benign gonial cell neoplasm): involved in, IMP PMID:18371420
- shg (shotgun): involved in, IMP PMID:18371420
- tut (tumorous testis): involved in, IMP PMID:25412508

GO term: male germline stem cell symmetric division
The symmetric division of a male germline stem cell to produce two male germline stem cells. An example of this is found in mammalian spermatogonial stem cells, some proportion of which divide symmetrically, so amplifying the population. The choice between asymmetric and symmetric division in this case appears to be internal and stochastic.
Identifier: GO:0098730
Parent terms: is a germline stem cell symmetric division
